Organism: Danio rerio
Source: ZFIN single-gene phenotypes, by affected structure or process
Aspect: zebrafish anatomy

Genes whose perturbation gives this phenotype (60):
- adcy5 (adenylate cyclase 5): (melanocyte area density) adcy5<zf3715/zf3715> ZDB-PUB-221127-10; (decreased amount) adcy5<zf3715/zf3715> ZDB-PUB-221127-10
- adgra2 (adhesion G protein-coupled receptor A2): (irregular spatial pattern) adgra2<w192/w192> ZDB-PUB-150904-24; (broken) adgra2<w192/+>; adgra2<s985/+>; w61Tg ZDB-PUB-161217-9; (broken) adgra2<w192/w192>; w61Tg ZDB-PUB-161217-9; 2 more
- alkal2a (ALK and LTK ligand 2a): (irregular spatial pattern) alkal2a<t614A/t614A> ZDB-PUB-180111-6; (morphology) alkal2a<t614A/t614A> ZDB-PUB-180111-6
- aqp3a (aquaporin 3a): (morphology) aqp3a<tVE1/+> ZDB-PUB-170517-10; (morphology) aqp3a<tVBU1/+> ZDB-PUB-170517-10; (irregular spatial pattern) aqp3a<tVBU1/+> ZDB-PUB-170517-10; 10 more
- ase: (increased width) ase<tt269/+> (AB) ZDB-PUB-970108-4; (decreased amount) ase<tt269/+> (AB) ZDB-PUB-970108-4; (decreased amount) ase<tt269/tt269> ZDB-PUB-970108-4
- asip1 (agouti signaling protein 1): (dorsalized) asip1<iim08/iim08> ZDB-PUB-190308-8; (has extra parts of type melanocyte) asip1<iim08/iim08> ZDB-PUB-190308-8
- bace2 (beta-secretase 2): (irregular spatial pattern) bace2<hu3332/hu3332>; wprt11Tg (AB) ZDB-PUB-180530-27
- bnc2 (basonuclin zinc finger protein 2): (malformed) bnc2<utr16e1/utr16e1> ZDB-PUB-130709-8
- bs: (absent) bs<two22/two22> ZDB-PUB-130605-17
- ca14 (carbonic anhydrase 14): (Melanin decreased amount) ca14<zf3302/zf3302> ZDB-PUB-191112-8
- col1a2 (collagen, type I, alpha 2): (morphology) col1a2<sa17981/sa17981> ZDB-PUB-180808-7
- csf1ra (colony stimulating factor 1 receptor, a): (low saturation) csf1ra<tg17/tg17> ZDB-PUB-970210-33; (patchy) csf1ra<tg17/tg17> ZDB-PUB-970210-33; (irregular spatial pattern) csf1ra<tt254a/+> ZDB-PUB-970108-4; 42 more
- ctns (cystinosin, lysosomal cystine transporter): (structurally discontinuous) ctns<sa14661/sa14661> (AB) ZDB-PUB-210911-11
- cxcl12a (C-X-C motif chemokine ligand 12a): (melanocyte decreased amount) WT + MO2-cxcl12a ZDB-PUB-070212-14
- dennd5a (DENN domain containing 5A): (decreased intensity) AB + MO1-dennd5a ZDB-PUB-211216-12; (decreased intensity) AB + MO2-dennd5a ZDB-PUB-211216-12
- duox (dual oxidase): (has extra parts of type melanocyte) duox<sa13017/+>; duox<sa9892/+> ZDB-PUB-190201-2; (has extra parts of type melanocyte) duox<sa9892/sa9892> ZDB-PUB-190201-2; (has extra parts of type melanocyte) duox<sa13017/sa13017> ZDB-PUB-190201-2
- edn3b (endothelin 3b): (absence of anatomical entity) edn3b<ihb483/ihb483> ZDB-PUB-240816-9; (absence of anatomical entity) edn3b<ihb484/ihb484> ZDB-PUB-240816-9; (melanoleucophore decreased amount) edn3b<ihb483/ihb483> ZDB-PUB-240816-9; 3 more
- ednrba (endothelin receptor type Ba): (lacks parts or has fewer parts of type melanocyte) ednrba<tan17X/tan17X> ZDB-PUB-140527-10; (lacks parts or has fewer parts of type melanocyte) ednrba<tlf802/tlf802> ZDB-PUB-140527-10
- erbb3b (erb-b2 receptor tyrosine kinase 3b): (irregular spatial pattern) erbb3b<wpr2e2/wpr2e2> ZDB-PUB-150904-24
- gdf6a (growth differentiation factor 6a): (melanocyte irregular spatial pattern) gdf6a<s327/s327> ZDB-PUB-191226-14
- gja4 (gap junction protein alpha 4): (undulate) gja4<dtxa9/+> ZDB-PUB-141224-9; (broken) gja4<t32241/t32241> ZDB-PUB-150429-6; (undulate) gja4<dtxg1/+> ZDB-PUB-141224-9; 10 more
- gja5b (gap junction protein, alpha 5b): (patchy) gja5b<dtk3/dtk3> ZDB-PUB-141224-9; (spotted) gja5b<dtk3/dtk3> ZDB-PUB-141224-9; (spatial pattern) gja5b<t1/t1> ZDB-PUB-151125-6; 19 more
- hdac1 (histone deacetylase 1): (decreased amount) hdac1<b382/b382> ZDB-PUB-071219-5; (melanocyte decreased amount) hdac1<b382/b382> ZDB-PUB-071219-5
- igsf11 (immunoglobulin superfamily member 11): (patchy) igsf11<utr15e1/utr15e1> (AB) ZDB-PUB-120830-10; (patchy) igsf11<utr15e1/+>; igsf11<wp15e1/+> ZDB-PUB-120830-10; (patchy) igsf11<wp15e1/wp15e1> (WIK) ZDB-PUB-120830-10
- jam3b (junctional adhesion molecule 3b): (irregular spatial pattern) jam3b<utr8e1/utr8e1> (AB) ZDB-PUB-210504-1; (disorganized) WT + MO2-jam3b ZDB-PUB-070122-38; (irregular spatial pattern) jam3b<vp8re2/vp8re2> (WIK) ZDB-PUB-210504-1
- kcnj13 (potassium inwardly rectifying channel subfamily J member 13): (structurally discontinuous) kcnj13<wpr24e1/wpr24e1> ZDB-PUB-200618-4; (decreased amount) kcnj13<ty7/ty7> ZDB-PUB-970108-4; (irregular spatial pattern) kcnj13<db230/+> ZDB-PUB-140513-142; 18 more
- kita (KIT proto-oncogene, receptor tyrosine kinase a): (melanocyte decreased amount) kita<b5/b5> ZDB-PUB-091215-35; (irregular spatial pattern) kita<b5/b5> (AB) ZDB-PUB-970108-4
- ltk (leukocyte receptor tyrosine kinase): (morphology) ltk<ya347/ya347> (AB) ZDB-PUB-171029-7; (spotted) ltk<j9s1/j9s1> ZDB-PUB-141224-9
- mitfa (melanocyte inducing transcription factor a): (absent) mitfa<w2/w2> ZDB-PUB-170517-10; (morphology) mitfa<w2/w2> ZDB-PUB-170517-10; (melanocyte absent) mitfa<w2/w2> ZDB-PUB-160707-3
- mpv17 (mitochondrial inner membrane protein MPV17): (morphology) mpv17<b18/b18> ZDB-PUB-170517-10; (decreased size) mpv17<b18/b18> ZDB-PUB-170517-10; (irregular spatial pattern) mpv17<b18/b18> ZDB-PUB-170517-10; 1 more
- mrd: (absent) mrd<tv41/tv41> ZDB-PUB-970108-4
- pax3a (paired box 3a): (melanocyte increased amount) WT + MO3-pax3a ZDB-PUB-080422-3
- pcdh10a (protocadherin 10a): (morphology) WT + MO2-pcdh10a ZDB-PUB-180401-3; (morphology) pcdh10a<co1000/co1000> ZDB-PUB-180401-3; (melanocyte decreased amount) WT + MO2-pcdh10a ZDB-PUB-180401-3; 1 more
- pk: (absent) pk<two19/two19> ZDB-PUB-130605-17
- pnn (pinin, desmosome associated protein): (decreased thickness) WT + MO2-pnn ZDB-PUB-120727-18
- psen2 (presenilin 2): (melanocyte decreased pigmentation) psen2<uaa8/uaa8> ZDB-PUB-181026-25; (melanocyte decreased pigmentation) psen2<uaa7/uaa7> ZDB-PUB-200715-12; (melanocyte decreased pigmentation) psen2<uaa7/uaa7> ZDB-PUB-181026-25; 1 more
- slc12a7a (solute carrier family 12 member 7a): (broken) slc12a7a<dmh39/dmh39> ZDB-PUB-190902-23
- slc24a5 (solute carrier family 24 member 5): (decreased pigmentation) slc24a5<unspecified/unspecified> ZDB-PUB-160512-6; (decreased pigmentation) slc24a5<b1/b1> ZDB-PUB-970108-4
- slc45a2 (solute carrier family 45 member 2): (absent) slc45a2<b4/b4> ZDB-PUB-970108-4; (melanocyte absent) slc45a2<b4/b4> ZDB-PUB-160707-3
- sox5 (SRY-box transcription factor 5): (decreased amount) sox5<nub13/nub13> ZDB-PUB-180406-9; (increased width) sox5<nub13/nub13> ZDB-PUB-180406-9
- srm (spermidine synthase): (decreased width) srm<t26743/t26743> (TU) ZDB-PUB-160525-12; (patchy) srm<t26743/t26743> (TU) ZDB-PUB-160525-12
- tar: (low saturation) tar<td9/td9> ZDB-PUB-970210-33
- tjp1a (tight junction protein 1a): (broken) tjp1a<tnh009b/tnh009b> (TU) ZDB-PUB-150429-6; (broken) tjp1a<twc2/twc2> (TU) ZDB-PUB-150429-6; (undulate) tjp1a<twl4/twl4> (TU) ZDB-PUB-150429-6; 5 more
- tpo (thyroid peroxidase): (has extra parts of type melanocyte) tpo<zf3605/zf3605> (TU) ZDB-PUB-220405-2
- ts: (dorsal-most region color pattern) ts<two21/two21> ZDB-PUB-130605-17
- tspan36 (tetraspanin 36): (irregular spatial pattern) tspan36<wpr21e1/+> ZDB-PUB-140513-142; (irregular spatial pattern) tspan36<wpr21e1/wpr21e1> ZDB-PUB-140513-142
- tyr (tyrosinase): (absent) tyr<tk20/tk20> ZDB-PUB-970108-4
- tyrp1a (tyrosinase-related protein 1a): (has fewer parts of type melanocyte) tyrp1a<dtva6/dtva6> (TU) ZDB-PUB-140604-4; (has fewer parts of type melanocyte) tyrp1a<dtva6/+> (TU) ZDB-PUB-140604-4
- ubxn4 (UBX domain protein 4): (disorganized) WT + MO1-ubxn4 ZDB-PUB-070122-38
- unm_mh11: (morphology) unm_mh11<dmh11/+> ZDB-PUB-170825-12; (undulate) unm_mh11<dmh11/+> ZDB-PUB-170825-12
- unm_t30240: (decreased width) unm_t30240<t30240> (TU) ZDB-PUB-060606-1
- unm_t30296: (irregular spatial pattern) unm_t30296<t30296> (TU) ZDB-PUB-060606-1
- unm_t30308: (increased width) unm_t30308<t30308> (TU) ZDB-PUB-060606-1
- unm_t30326: (irregular spatial pattern) unm_t30326<t30326> (TU) ZDB-PUB-060606-1
- unm_t30760: (punctate) unm_t30760<t30760> (TU) ZDB-PUB-060606-1
- unm_t30818: (punctate) unm_t30818<t30818> (TU) ZDB-PUB-060606-1
- unm_t30954: (spatial pattern) unm_t30954<t30954> (TU) ZDB-PUB-060606-1
- unm_t31182: (increased width) unm_t31182<t31182> (TU) ZDB-PUB-060606-1
- vav2 (vav guanine nucleotide exchange factor 2): (branched) vav2<ty127/+> ZDB-PUB-970108-4; (decreased width) vav2<ty127/+> ZDB-PUB-970108-4; (decreased amount) vav2<ty127/+> ZDB-PUB-970108-4; 1 more
- vps11 (VPS11 core subunit of CORVET and HOPS complexes): (melanosome morphology) vps11<w66/w66> ZDB-PUB-130708-44

Further genes annotated to more specific terms (24):
oca2, pmela, puz, snp, ful, shoc2, atp6v1h, sulf1, atp6v1f, szl, cars1, cpsf1, mc1r, dicer1, meox1, atp6v0ca, galr1a, atp6ap1b, atp6v0d1, trim33, atp6v1e1b, prdm1a, uns, tfec

Phenotype: melanophore stripe
Surface structure composed of an array of melanophores arranged in a stripe.  Stripes are oriented from rostral to caudal.
Identifier: ZFA:0001463
Synonyms: melanophore stripes
Parent terms: is a surface structure; part of integument
Child terms with annotated genes: larval melanophore stripe (30)
